Organism: Homo sapiens
Source: Harmonizome dataset HMDB Metabolites of Enzymes
Set type: metabolite
Association: protein-metabolite associations by manual literature curation
Measurement: association by literature curation

Genes (77):
- ABCB4 (ATP binding cassette subfamily B member 4)
- APOA5 (apolipoprotein A5)
- ARFGAP1 (ARF GTPase activating protein 1)
- ATP10A (ATPase phospholipid transporting 10A (putative))
- ATP10B (ATPase phospholipid transporting 10B (putative))
- ATP10D (ATPase phospholipid transporting 10D (putative))
- ATP11A (ATPase phospholipid transporting 11A)
- ATP11B (ATPase phospholipid transporting 11B (putative))
- ATP11C (ATPase phospholipid transporting 11C (ATP11C blood group))
- ATP8A1 (ATPase phospholipid transporting 8A1)
- ATP8A2 (ATPase phospholipid transporting 8A2)
- ATP8B1 (ATPase phospholipid transporting 8B1)
- ATP8B2 (ATPase phospholipid transporting 8B2)
- ATP8B3 (ATPase phospholipid transporting 8B3)
- ATP8B4 (ATPase phospholipid transporting 8B4 (putative))
- ATP9A (ATPase phospholipid transporting 9A)
- BDH1 (3-hydroxybutyrate dehydrogenase 1)
- CEPT1 (choline/ethanolamine phosphotransferase 1)
- CHKA (choline kinase alpha)
- CHPT1 (choline phosphotransferase 1)
- CLC (Charcot-Leyden crystal galectin)
- LCAT (lecithin-cholesterol acyltransferase)
- LPCAT1 (lysophosphatidylcholine acyltransferase 1)
- LPCAT2 (lysophosphatidylcholine acyltransferase 2)
- LPCAT3 (lysophosphatidylcholine acyltransferase 3)
- LRAT (lecithin retinol acyltransferase)
- LYPLA1 (lysophospholipase 1)
- LYPLA2 (lysophospholipase 2)
- MOGAT2 (monoacylglycerol O-acyltransferase 2)
- PCTP (phosphatidylcholine transfer protein)
- PCYT1A (phosphate cytidylyltransferase 1A, choline)
- PCYT1B (phosphate cytidylyltransferase 1B, choline)
- PEBP1 (phosphatidylethanolamine binding protein 1)
- PEBP4 (phosphatidylethanolamine binding protein 4)
- PEMT (phosphatidylethanolamine N-methyltransferase)
- PITPNA (phosphatidylinositol transfer protein alpha)
- PITPNB (phosphatidylinositol transfer protein beta)
- PITPNM1 (phosphatidylinositol transfer protein membrane associated 1)
- PITPNM2 (phosphatidylinositol transfer protein membrane associated 2)
- PITPNM3 (PITPNM family member 3)
- PLA2G10 (phospholipase A2 group X)
- PLA2G12A (phospholipase A2 group XIIA)
- PLA2G12B (phospholipase A2 group XIIB)
- PLA2G15 (phospholipase A2 group XV)
- PLA2G1B (phospholipase A2 group IB)
- PLA2G2A (phospholipase A2 group IIA)
- PLA2G2C (phospholipase A2 group IIC)
- PLA2G2D (phospholipase A2 group IID)
- PLA2G2E (phospholipase A2 group IIE)
- PLA2G2F (phospholipase A2 group IIF)
- PLA2G3 (phospholipase A2 group III)
- PLA2G4A (phospholipase A2 group IVA)
- PLA2G4B (phospholipase A2 group IVB)
- PLA2G4C (phospholipase A2 group IVC)
- PLA2G4D (phospholipase A2 group IVD)
- PLA2G4E (phospholipase A2 group IVE)
- PLA2G4F (phospholipase A2 group IVF)
- PLA2G5 (phospholipase A2 group V)
- PLA2G6 (phospholipase A2 group VI)
- PLB1 (phospholipase B1)
- PLCD3 (phospholipase C delta 3)
- PLD1 (phospholipase D1)
- PLD2 (phospholipase D2)
- PLD3 (phospholipase D family member 3)
- PLD4 (phospholipase D family member 4)
- PLD6 (phospholipase D family member 6)
- PLSCR1 (phospholipid scramblase 1)
- PLSCR2 (phospholipid scramblase 2)
- PLSCR3 (phospholipid scramblase 3)
- PLSCR4 (phospholipid scramblase 4)
- PLSCR5 (phospholipid scramblase family member 5)
- PLTP (phospholipid transfer protein)
- PNPLA6 (patatin like domain 6, lysophospholipase)
- PTDSS1 (phosphatidylserine synthase 1)
- SCGB1A1 (secretoglobin family 1A member 1)
- SGMS1 (sphingomyelin synthase 1)
- SGMS2 (sphingomyelin synthase 2)

Gene list: PC(18:0/16:1(9Z))
Link: http://www.hmdb.ca/metabolites/HMDB08035
